# S-formylglutathione hydrolase activity

Organism: Mus musculus
Source: Gene Ontology annotations
Aspect: molecular function
Evidence codes: IBA biological aspect of ancestor; IEA electronic annotation

Catalysis of the reaction: S-formylglutathione + H2O = formate + glutathione + H+.

Genes annotated directly (1):
- Esd (esterase D/formylglutathione hydrolase): enables, IEA; IBA

Identifier: GO:0018738
Parent terms: is a thiolester hydrolase activity
